Compounds and their targets, Probes & Drugs
Organism: Homo sapiens

PD146446: MDM2 (biochemical pActivity 8.1)
PD144748: MDM2 (biochemical pActivity 8.15)
BI-0282: MDM2 (biochemical pActivity 8.18); TP53 (biochemical pActivity 8.18)
PD147415: MDM2 (biochemical pActivity 8.22)
RO8994: MDM2 (biochemical pActivity 8.3)
PD144774: MDM2 (biochemical pActivity 8.32); TP53 (biochemical pActivity 8.32)
MI-1061: MDM2 (biochemical pActivity 8.36)
BI-0252: MDM2 (biochemical pActivity 8.4); TP53 (biochemical pActivity 8.4)
PD081033: MDM2 (biochemical pActivity 8.41); CYP3A4 (biochemical pActivity 6.3)
PD144890: MDM2 (biochemical pActivity 8.64); TP53 (biochemical pActivity 8.64)
PD145588: MDM2 (biochemical pActivity 8.7)
brigimadlin: MDM2 (biochemical pActivity 8.7)
PD081603: MDM2 (biochemical pActivity 8.84); CYP3A4 (biochemical pActivity 6.16)
PD147153: MDM2 (biochemical pActivity 8.92)
PD082614: MDM2 (biochemical pActivity 8.99); CYP3A4 (biochemical pActivity 5.89)
PD145462: MDM2 (biochemical pActivity 9.0); TP53 (biochemical pActivity 8.67)
AMG 232: MDM2 (biochemical pActivity 9.07)
PD083743: MDM2 (biochemical pActivity 9.07; cellular pActivity 6.8)
PD084525: MDM2 (biochemical pActivity 9.3); CYP3A4 (biochemical pActivity 5.92)
PD083855: MDM2 (biochemical pActivity 9.33)
PD082925: MDM2 (biochemical pActivity 9.36)
PD084992: MDM2 (biochemical pActivity 9.37)
PD084888: MDM2 (biochemical pActivity 9.38); CYP3A4 (biochemical pActivity 6.1)
RG7388: MDM2 (biochemical pActivity 9.4)
PD083468: MDM2 (biochemical pActivity 9.43; cellular pActivity 7.33)
PD083622: MDM2 (biochemical pActivity 9.55); CYP3A4 (biochemical pActivity 5.6)
PD080967: MDM2 (biochemical pActivity 9.57)
PD081440: MDM2 (biochemical pActivity 9.77); CYP3A4 (biochemical pActivity 7.33)
PD128627: MDM2 (biochemical pActivity 9.78); MDM4 (biochemical pActivity 6.28)
PD144361: MDM2 (biochemical pActivity 9.79); MDM4 (biochemical pActivity 6.16); TP53 (biochemical pActivity 6.89)
PD144364: MDM2 (biochemical pActivity 9.81); MDM4 (biochemical pActivity 6.33)
PD173291: MDM2 (cellular pActivity 4.41)
PD173289: MDM2 (cellular pActivity 4.59)
PD173286: MDM2 (cellular pActivity 5.0)
XR4: MDM2 (cellular pActivity 5.3)
PD173295: MDM2 (cellular pActivity 5.74)
PD173288: MDM2 (cellular pActivity 5.8)
PD173292: MDM2 (cellular pActivity 5.82)
PD173296: MDM2 (cellular pActivity 5.92)
PD173287: MDM2 (cellular pActivity 6.19)
